Basal urothelial cell, Bladder
Mus musculus, CellMarker 2.0

Papers: Ribonuclease 7 Shields the Kidney and Bladder from Invasive Uropathogenic Escherichia coli Infection. Journal of the American Society of Nephrology : JASN 2019 (PMID 31239387)
Tissue: Bladder
Condition: normal

Marker genes (1):
- Krt 14: experiment (PMID 31239387)
